# PIK3CG human kinase ARCHS4 coexpression

Organism: Homo sapiens
Source: Enrichr library ARCHS4 Kinases Coexp
Set type: genes whose expression correlates most with the named gene across public RNA-seq samples
Resource: http://amp.pharm.mssm.edu/archs4

Genes (299):
AC013264.1, ADCY7, ADGRE1, ADGRE2, ADGRE3, ADGRE4P, ADGRE5, AKAP13, AKNA, ALOX5, AMZ2P2, ANKRD44, AOAH, AP1G1, APAF1, APBB1IP, AQP9, ARAP1, ARHGAP15, ARHGAP25, ARHGAP26, ARHGAP27, ARHGAP30, ARHGAP4, ARHGAP45,
ARHGAP9, ARHGDIB, ARHGEF6, ARRB2, ASAP1, ATM, ATP11B, ATP2A3, BST1, BTK, BTN3A1, C11orf21, C19orf38, CARD8, CASP4, CASP8, CCDC88B, CCDC88C, CD300LB, CD37, CD53, CDC42SE1, CELF2, CFLAR, CFP,
CHST11, CLEC12A, CLEC2D, CLEC7A, CNTRL, CPPED1, CR1, CSF2RB, CTA-440B3.1, CTB-133G6.1, CTD-2207O23.3, CTSS, CXorf65, CYBB, CYFIP2, CYLD, CYTH1, CYTH4, CYTIP, DAPP1, DAZAP2, DDX60L, DEF6, DENND1C, DENND3,
DHX58, DOCK10, DOCK11, DOCK2, DOCK8, DOK3, DPYD, EEIG2, ELF1, EMB, EPSTI1, EVI2A, EVI2B, FAM209A, FAM78A, FBXO41, FCGR2C, FERMT3, FES, FGD3, FGL2, FGR, FLI1, FMNL1, FPR2,
FYB1, GAPT, GBP2, GCA, GIMAP8, GLT1D1, GMIP, GPR65, GPSM3, GRK2, GRK6, GS1-124K5.10, GVINP1, HACD4, HCK, HCLS1, HLA-B, HLA-E, HNRNPA1P34, ICAM3, IGSF6, IKZF1, IL10RA, IL16, IL17RA,
IL6R, INPP5D, IQGAP1, IQGAP2, IRAK3, IRF2, ITGA4, ITGAL, ITGAM, ITGAX, ITGB2, ITSN2, JAK1, JAK2, JAK3, JAML, KLF13, KLHL6, KLRC4, LAPTM5, LCP1, LCP2, LGALS9, LILRA1, LILRA2,
LNPEP, LPXN, LRRC25, LRRFIP1, LRRK2, LSP1, LST1, LYN, LYST, MAP3K1, MAP3K3, MAP4K2, MAX, MBNL1, MCL1, MCTP2, MEFV, MNDA, MOB3A, MPEG1, MRTFA, MSN, MX2, MXD1, MYD88,
MYO1F, MYO1G, MYO9B, NBEAL2, NCF2, NCF4, NCKAP1L, NCOA4, NFAM1, NIBAN1, NLRC4, NLRC5, NRROS, P2RX1, P2RY13, PARP8, PARVG, PECAM1, PIK3AP1, PIK3CD, PIK3R5, PIKFYVE, PLCB2, PLEK, PLEKHA2,
PLXNC1, PPM1M, PPP1R18, PRDX3P2, PREX1, PRKCB, PRKCD, PRKCH, PSD4, PSTPIP1, PTAFR, PTK2B, PTPN6, PTPRC, PTPRE, PTPRJ, RAB37, RAC2, RASAL3, RASGRP2, RASGRP4, RASSF2, RASSF5, RCSD1, REL,
RELT, RESF1, RGL4, RGS19, RIPOR2, RNF149, RP11-75A9.3, RP4-738P11.3, RP5-1041C10.3, RPS6KA1, RUBCN, SAMD9L, SAMHD1, SASH3, SELL, SEMA4D, SETX, SIGLEC10, SIGLEC14, SIGLEC5, SIRPB2, SLC12A6, SLFN5, SMAP2, SMCHD1,
SNX20, SORL1, SP100, SPN, SSH2, STAT6, STK10, STK17B, STK4, STX11, STXBP2, SYK, SYNE3, SYTL3, TAGAP, TATDN2, TBXAS1, TEC, TEP1, THEMIS2, TLN1, TLR1, TLR2, TLR4, TLR6,
TLR8, TMEM154, TMEM71, TNFRSF10C, TRANK1, TRAPPC10, TRAV26-1, TREM1, TRIM38, TRPV2, TUT7, TXK, TXNIP, UBA7, UNC13D, USP15, VAV1, VNN2, VSIR, WAS, WDFY4, WIPF1, XCL2, XPO6
